CNIH2 (Homo sapiens): relations recorded in curated interaction databases

CNIH2 interacts with CD53 (IntAct/BioGRID) [PMID 32296183]; CREB3L1 (IntAct/BioGRID) [PMID 32296183]; GORAB (IntAct/BioGRID) [PMID 32296183]; GRIA1 (BioGRID) [PMID 20805473]; HIBADH (IntAct/BioGRID) [PMID 32296183]; TMEM14B (IntAct/BioGRID) [PMID 32296183]; TMPRSS2 (IntAct/BioGRID) [PMID 32296183].